Organism: Homo sapiens
Source: Harmonizome dataset HMDB Metabolites of Enzymes
Set type: metabolite
Association: protein-metabolite associations by manual literature curation
Measurement: association by literature curation

Genes (34):
P4HB MOGAT1 APOA5 MOGAT2 MGLL DGAT1 CETP APOC3 PLB1 LIPG APOB LIPC PNLIPRP1 CPT1B CD36 PNLIPRP2 LIPA APOA4 MOGAT3 PNPLA3 LIPF CPT1A APOA1 PNLIP LIPE
MTTP CPT2 CES1 LPL PNPLA4 CEL APOE DGAT2 SLC27A1

Set: TG(20:5(5Z,8Z,11Z,14Z,17Z)/18:3(9Z,12Z,15Z)/o-18:0)
Link: http://www.hmdb.ca/metabolites/HMDB55780
